Disease: familial episodic pain syndrome 1
Species: Mus musculus
Database: Alliance of Genome Resources disease annotations
Description: A familial episodic pain syndrome characterized by onset in infancy of episodic debilitating upper body pain triggered by fasting, cold, and physical stress that has material basis in heterozygous mutation in the TRPA1 gene on chromosome 8q13.
Identifier: DOID:0111729
Synonyms: FAMILIAL EPISODIC PAIN SYNDROME WITH PREDOMINANTLY UPPER BODY INVOLVEMENT; FEPS1; TRPA1-RELATED CONDITION
Parent terms: is a autosomal dominant disease; is a familial episodic pain syndrome
Evidence codes: IEA electronic annotation

Associated genes (1):
- Trpa1 (transient receptor potential cation channel, subfamily A, member 1): implicated via orthology, IEA based on TRPA1 (Hsa)
